Compounds and their targets, DrugCentral
Organism: Meleagris gallopavo

adenosine triphosphate: P2Y purinoceptor 1 (P2RY1; pEC50 5.55; gpcr)
